# positive regulation of extrinsic apoptotic signaling pathway

Organism: Bos taurus
Source: Gene Ontology annotations
Aspect: biological process
Evidence codes: IBA biological aspect of ancestor; IEA electronic annotation

Any process that activates or increases the frequency, rate or extent of extrinsic apoptotic signaling pathway.

Genes annotated directly: involved in, IEA (11):
- BID (BH3 interacting domain death agonist)
- FADD (Fas associated via death domain)
- PAK2 (p21 (RAC1) activated kinase 2)
- PML (PML nuclear body scaffold)
- PYCARD (PYD and CARD domain containing)
- RIPK1 (receptor interacting serine/threonine kinase 1)
- TLR6 (toll like receptor 6)
- TNFRSF12A (TNF receptor superfamily member 12A)
- TNFSF10 (TNF superfamily member 10)
- TRAF2 (TNF receptor associated factor 2)
- WWOX (WW domain containing oxidoreductase)

Genes annotated directly: involved in, IBA (8):
TNFSF11, LTA, BCL2L14, TNF, TNFSF14, CD40LG, TNFSF15, LTB

Further genes annotated to more specific terms (5):
- A0AAF6ZDH4
- THBS1 (thrombospondin 1)
- INHBA (inhibin subunit beta A)
- PMAIP1 (phorbol-12-myristate-13-acetate-induced protein 1)
- PPP2R1B (protein phosphatase 2 scaffold subunit Abeta)

Identifier: GO:2001238
Synonyms: positive regulation of extrinsic apoptotic signalling pathway
Parent terms: is a positive regulation of apoptotic signaling pathway; is a regulation of extrinsic apoptotic signaling pathway
Regulates: positively regulates extrinsic apoptotic signaling pathway
Child terms with annotated genes: positive regulation of extrinsic apoptotic signaling pathway via death domain receptors (3); positive regulation of extrinsic apoptotic signaling pathway in absence of ligand (2)
